Transcription factor: PBX1 (PBX homeobox 1)
Species: Homo sapiens
Database: ChEA3 tissue library, circulatory
Content: genes co-expressed with the factor in samples of this tissue

Co-expressed genes (300):
PURA, PPM1A, PRDM5, ZSCAN30, FBXO25, SPATA6, CCDC144BP, KANSL1L, ZDHHC17, LAMA2, KAT6B, KCNT2, CCDC122, TFDP2, ABCA8, SSBP2, SOX5, EFHC1, ZNF280D, ZNF441, ZNF37A, PLEKHA5, TMEM106B, PGM5, ABCA9,
SGCD, EPM2AIP1, TUBE1, CLN5, ZNF471, CFAP69, GOLGA8N, SSPN, SPTLC3, PIAS1, MLYCD, FER, ZNF91, RCOR3, DBT, ZNF480, GSTM2, NFIA, SYNPO2, CCDC171, ZNF154, TET1, STK3, ZNF780B, SPEF2,
ARHGEF9, SOS1, ZNF529, SNX13, ZNF44, EBF1, OPHN1, POTEC, BMPR1A, NHLRC2, SOX6, MBD5, SHPRH, RP11-504P24.3, DTWD2, ANGPTL1, INTU, LECT2, CCDC144A, PPP1R12B, CAPS2, GRIA1, ACSS3, TMEM45A, MAGI2,
ZNF615, BMS1P1, TLCD4, CAMK2D, UBR3, PXDNL, EFCAB6, FAM13B, TMEM182, FGF13, ABCC9, NCOA2, MKLN1, RNPC3, UBN2, JMY, ABCA6, AC024560.3, MYOM3, PER3, SZT2, ZNF680, ZKSCAN8, REV3L, RGS6,
PDE4DIP, PPIP5K2, NOPCHAP1, CYP46A1, ZC3H6, DTWD1, RPAP2, SHC4, PUS7L, ABCA10, FRK, FTO, CCDC169, USF3, ZNF445, GK5, FBXL4, SLC25A36, ATP10B, TACR1, RUFY3, ZBTB44, VSTM4, ATP9B, ARHGAP5,
FAM228B, NFX1, SYT15, ZNF605, GATAD1, BLOC1S6, TRAPPC3L, HECTD2, SLMAP, ZNF248, FBXO15, NXNL2, NEDD4, LHFPL6, PJA2, ABI2, PPM1L, POLR1HASP, ORC4, DPY19L2P2, CORIN, GAS7, KPNA5, ZNF546, WDPCP,
LCLAT1, TDRD3, UTS2B, DDHD1, FSIP2, MON2, KIAA0825, STK33, ASH1L, PEAK1, ATP1A2, ZNF429, LASP1NB, PTGR2, HIPK3, ZNF470, POU5F2, TBX5, TRDN, ZNF233, KIAA1328, CYP4F11, RBMS3, RP11-749H20.3, ARID1B,
MIPOL1, ZDHHC15, USP33, ZFP14, MTRFR, DLG2, ADAMTS5, TMEM212, ZNF528, HTN1, SYNE1, TPTEP1, NUDT16L2P, TEX9, TGFBR3, NF1, GUCY1A2, FPGT-TNNI3K, OXR1, BICRAL, CREB1, HEYL, AP002962.1, TRPM7, RP11-415I12.2,
RABGAP1L, TBC1D8B, IRAK1BP1, CDKL5, TTN, CARF, CCSER2, VAMP4, PCCA, CLOCK, CCDC148, ZNF347, TCTN1, IGIP, BCO2, DYRK2, NECAB1, MYSM1, GABPB2, BEND6, RGMA, BCLAF3, TAC4, CYP4V2, ZNF506,
CPLANE1, ABO, TMOD2, ZNF626, ARID2, TBC1D32, ESR1, SHISA9, KCNV1, DPY19L2P1, ASTN2, ENPEP, DPH6, ZNF37BP, PYGO1, TPRXL, CECR7, RP11-420K10.1, MORC4, ADH4, MTND2P26, GALR1, CD180, WDR5B, CHD9,
ACADSB, RNASEL, RAB11FIP2, SPIDR, VPS13B, CBLB, ZNF548, SMAD4, CYB5R5, ZNF638, SCAF11, ARHGEF6, ZC3H11D, ADGRD1, USP32P2, MYO9A, CCDC30, A2M, HSDL2, RP11-47I22.4, WTIP, RP11-33B1.1, GTF2IRD2B, SCART1, ZNF670-ZNF695,
AGO3, AOPEP, FBXO3, TMC2, TBL1XR1, CCDC125, VNN3P, FAM47E, PCDHA4, ZBTB20, ANKLE1, TPH2, ZNF655, PRKG1, NRXN1, SPATA6L, ZNF25, ZNF577, USP45, EPPIN, RP11-9J18.1, FCRL5, KLF8, ARHGAP42, RP11-358D17.1
